Cell type: Natural killer (NK) cells, Breast
Species: Homo sapiens
Database: singleCellBase
Papers: Single-Cell Map of Diverse Immune Phenotypes in the Breast Tumor Microenvironment | Stromal cell diversity associated with immune evasion in Human triple-negative breast cancer
Tissue: Breast

Markers, PMID 29961579 (3):
- KLRC1 (killer cell lectin like receptor C1)
- NCAM1 (neural cell adhesion molecule 1)
- NCR1 (natural cytotoxicity triggering receptor 1)

Markers, PMID 29961579 (6):
GMZM, GNLY, GZMA, GZMB, GZMH, PFN1

Markers, PMID 32790115 (5):
NCR1, GNLY, XCL1, KLRD1, NCAM1
